Organism: Homo sapiens
Source: MSigDB C2, Enrichment Map gene sets

Genes (8):
- ITGAM (integrin subunit alpha M)
- SELP (selectin P)
- SELE (selectin E)
- ITGA4 (integrin subunit alpha 4)
- ITGB1 (integrin subunit beta 1)
- SELL (selectin L)
- PECAM1 (platelet and endothelial cell adhesion molecule 1)
- CD44 (CD44 molecule (IN blood group))

Pathway: BIOCARTA_MONOCYTE_PATHWAY
